# ENSG00000231881

Organism: Homo sapiens
Source: LncTarD

Positively regulated targets (1):
- VEGFC (vascular endothelial growth factor C): Colorectal cancer, ceRNA(miR-133b), cell proliferation(+);cell metastasis(+); PMID 30581003
